basement membrane disassembly
Canis lupus familiaris, Gene Ontology annotations

The controlled breakdown of the basement membrane in the context of a normal process such as imaginal disc eversion.

Identifier: GO:0034769
Parent terms: is a extracellular matrix disassembly; is a basement membrane organization
Aspect: biological process
Evidence codes: IEA electronic annotation

Genes annotated directly (1):
- CTSS (cathepsin S): involved in, IEA
